# ionotropic glutamate receptor complex (GO:0008328)

Organism: Drosophila melanogaster
Source: FlyEnrichr library GO Cellular Component 2018
Set type: genes annotated to a Gene Ontology cellular component

Genes (24):
- dlg1 (discs large 1)
- GluRIA (Glutamate receptor IA)
- GluRIB (Glutamate receptor IB)
- GluRIIA (Glutamate receptor IIA)
- GluRIIB (Glutamate receptor IIB)
- GluRIIC (Glutamate receptor IIC)
- GluRIID (Glutamate receptor IID)
- GluRIIE (Glutamate receptor IIE)
- Grip (Glutamate receptor interacting protein)
- Ir25a (Ionotropic receptor 25a)
- Ir31a (Ionotropic receptor 31a)
- Ir64a (Ionotropic receptor 64a)
- Ir75a (Ionotropic receptor 75a)
- Ir75c (Ionotropic receptor 75c)
- Ir75d (Ionotropic receptor 75d)
- Ir76b (Ionotropic receptor 76b)
- Ir84a (Ionotropic receptor 84a)
- Ir8a (Ionotropic receptor 8a)
- Neto (Neuropilin and tolloid-like)
- Nmdar1 (NMDA receptor 1)
- Nmdar2 (NMDA receptor 2)
- Prosap (prosap)
- scrib (scribble)
- stg1 (stargazin-like protein)
